GO term: mannitol metabolic process
Species: Pseudomonas aeruginosa PAO1
Database: Gene Ontology annotations
Description: The chemical reactions and pathways involving mannitol, the alditol derived from D-mannose by reduction of the aldehyde group.
Identifier: GO:0019594
Synonyms: mannitol metabolism
Parent terms: is a hexitol metabolic process
Aspect: biological process
Evidence codes: IEA electronic annotation

Genes annotated directly (1):
- mtlD (mannitol dehydrogenase): involved in, IEA
